GO0016791 phosphatase activity
Mus musculus, miEAA, miRWalk GO mature

microRNAs (35):
- mmu-miR-340-5p
- mmu-miR-122-5p
- mmu-miR-181b-5p
- mmu-miR-149-5p
- mmu-miR-9-5p
- mmu-miR-19b-3p
- mmu-miR-29b-3p
- mmu-miR-124-3p
- mmu-miR-205-5p
- mmu-miR-181a-5p
- mmu-miR-17-5p
- mmu-miR-216a-5p
- mmu-miR-324-3p
- mmu-miR-301b-3p
- mmu-miR-21a-5p
- mmu-miR-223-3p
- mmu-miR-18a-5p
- mmu-miR-486a-5p
- mmu-miR-214-3p
- mmu-miR-425-5p
- mmu-miR-7b-5p
- mmu-miR-362-5p
- mmu-miR-30e-5p
- mmu-miR-541-5p
- mmu-miR-101a-3p
- mmu-miR-26a-5p
- mmu-miR-217-5p
- mmu-miR-15a-5p
- mmu-miR-34b-5p
- mmu-let-7b-5p
- mmu-miR-758-3p
- mmu-miR-297a-5p
- mmu-miR-20a-5p
- mmu-miR-136-5p
- mmu-miR-190a-5p
